# 15528271-Table1

Organism: Homo sapiens
Source: Harmonizome dataset GeneSigDB Published Gene Signatures
Set type: PubMedID
Association: gene-PubMedID associations by PubMedID of publication reporting gene signature
Measurement: association by data aggregation

Genes (27):
SDC4, NFATC1, CYP1B1, GCH1, CA8, GPRC5A, CD24P4, CA12, SOX4, P4HA2, GATA6, KRT19, CD44, CYP26A1, PITPNC1, BCL2, SNAI2, RGS2, DEPP1, RGS10, ID4, LYPD1, MMP15, NBN, ADAMTS1,
MYOM2, NFKBIA

Study: PMID:15528271
Link: http://genesigdb.org/genesigdb/signaturedetail.jsp?signatureId=15528271-Table1
